Organism: Homo sapiens
Source: CellMarker 2.0
Tissue: Undefined
Condition: Colorectal Cancer

Marker genes (24):
- DPP4 (dipeptidyl peptidase 4): reported as CD26; review (PMID 24587669)
- Aldehyde dehydrogenase 1: experiment (PMID 25585687)
- EPCAM (epithelial cell adhesion molecule): experiment (PMID 24765173); review (PMID 21125672, 24587669)
- POU5F1 (POU class 5 homeobox 1): reported as OCT4; review (PMID 24587669)
- ALCAM (activated leukocyte cell adhesion molecule): reported as CD166; review (PMID 21125672, 24587669, 26516409)
- KLF4 (KLF transcription factor 4): review (PMID 24587669)
- ITGB1 (integrin subunit beta 1): reported as CD29; review (PMID 24587669)
- MYC (MYC proto-oncogene, bHLH transcription factor): reported as c-Myc; review (PMID 24587669)
- ALDH1B1 (aldehyde dehydrogenase 1 family member B1): review (PMID 24587669)
- FLT1 (fms related receptor tyrosine kinase 1): experiment (PMID 29100318)
- NANOG (Nanog homeobox): review (PMID 24587669)
- CDX2 (caudal type homeobox 2): review (PMID 24587669)
- FLOT2 (flotillin 2): reported as ESA; review (PMID 26516409)
- LIN28A (lin-28 RNA binding posttranscriptional regulator A): reported as LIN28; review (PMID 24587669)
- CD44 (CD44 molecule (IN blood group)): experiment (PMID 22895640, 24765173, 24921913, 26261008); review (PMID 21125672, 24587669, 26516409)
- CD24 (CD24 molecule): review (PMID 24587669, 26516409)
- ALDH1A1 (aldehyde dehydrogenase 1 family member A1): reported as ALDH1; review (PMID 21125672, 24587669)
- LGR5 (leucine rich repeat containing G protein-coupled receptor 5): experiment (PMID 23153436, 26261008); review (PMID 24587669)
- SOX2 (SRY-box transcription factor 2): experiment (PMID 26261008); review (PMID 24587669)
- CTNNB1 (catenin beta 1): review (PMID 24587669)
- MSI1 (musashi RNA binding protein 1): review (PMID 24587669)
- PROM1 (prominin 1): reported as CD133; experiment (PMID 22453233, 22895640, 26261008); review (PMID 21125672, 24587669, 26516409)
- DCLK1 (doublecortin like kinase 1): review (PMID 24587669)
- BMI1 (BMI1 proto-oncogene, polycomb ring finger): review (PMID 24587669)

Cell type: Cancer stem cell, Undefined, Colorectal Cancer
Papers: Cancer stem cells: problems for therapy?. The Journal of pathology 2010 (PMID 21125672) | Increased CD133 expression after preoperative chemoradiotherapy in rectal cancers other than mucin-rich tumors. Virchows Archiv : an international journal of pathology 2012 (PMID 22453233) | Evaluation of CD44 and CD133 as cancer stem cell markers for colorectal cancer. Oncology reports 2012 (PMID 22895640) | Lgr5 is a potential marker of colorectal carcinoma stem cells that correlates with patient survival. World journal of surgical oncology 2012 (PMID 23153436) | Intestinal stem cells and the colorectal cancer microenvironment. World journal of gastroenterology 2014 (PMID 24587669) | Expression and clinical significance of colorectal cancer stem cell marker EpCAM(high)/CD44(+) in colorectal cancer. Oncology letters 2014 (PMID 24765173) | Prognostic significance of CD44 variant 2 upregulation in colorectal cancer. British journal of cancer 2014 (PMID 24921913) | Aldehyde dehydrogenase 1: a specific cancer stem cell marker for human colorectal carcinoma. Molecular medicine reports 2015 (PMID 25585687)
